Organism: Homo sapiens
Source: CellMarker 2.0
Tissue: Nasal mucosa
Condition: normal

Marker genes (1):
- CD69 (CD69 molecule): experiment (PMID 31361601)

Cell type: Tissue resident memory T(TRM) cell, Nasal mucosa
Papers: Innate and adaptive nasal mucosal immune responses following experimental human pneumococcal colonization. The Journal of clinical investigation 2019 (PMID 31361601)
